hsa-miR-4437
Homo sapiens, DIANA-TarBase v9

Targets supported by PAR-CLIP (194):
ABHD12, ABHD6, ABL2, AGO4, AGPAT3, AMMECR1L, APBB2, ARF3, ARHGDIA, ARID5B, ASH1L, ATF7, ATP6V0D1, AXIN2, BACH1, BAHCC1, BET1L, BMP8B, BTBD7, BTG2, BTN3A3, CACNA2D3, CAPN15, CCNF, CDC14A,
CDK10, CDK6, CDKN1A, CERS6, CETP, CIITA, CMTR1, CNEP1R1, CPEB3, CUL9, DCAF16, DCTN5, DDX24, DDX6, DLG5, DNAJC14, DUSP22, DUSP5, E2F3, EEF2, EIF2AK3, EIF3A, ENSG00000284292, EPHB1, ESRRA,
FBRS, FBXL20, FCER2, FHIP2A, FNIP2, GABARAP, GALK1, GBA2, GLS, GSE1, GSK3B, HDGFL3, HEYL, HLA-DPA1, HNRNPA1, HR, HSPA2, INSIG1, INSR, INTS15, IRF4, JCAD, KANSL1L, KAT6A, KDM6A,
KIAA0232, KIF15, KRIT1, LCP1, LDB1, LMO4, LRP1B, MACC1, MAGED2, MAGI2, MAP3K13, MAPKAPK2, MARK2, MCRIP2, MEX3B, MIB1, MMACHC, MT-ATP8, MT-ND1, MT-ND4, MTCL2, MYC, MYD88, NACC1, NCOA2,
NDUFA7, NEK6, NELFE, NOMO1, NSD1, NUCKS1, OXTR, PARP15, PCBP1, PEDS1, PER2, PEX2, PGPEP1, PIWIL1, PMS2, POLG, POLR3D, POMGNT1, PPARD, PPTC7, PRDM4, PRR14L, PRRC2C, PSMB3, PSMB8,
PTBP3, PTER, RAB11FIP2, RAE1, RASA1, RBM12, RGS10, RLF, RNF10, RNF138, RPRD1B, RPS4X, SAMSN1, SAP30BP, SCN9A, SEMA4A, SENP6, SERPINB9, SESN1, SETD5, SH3PXD2A, SIK1, SLC25A45, SLC5A3, SLC7A5,
SMARCC2, SMPD1, SNRNP200, SOCS4, SPPL3, SSH2, STX6, TAOK1, TCF12, TCF3, TERF2IP, TESC, TET3, TFEB, TMED8, TMEM214, TMPRSS3, TNRC6C, TPD52L2, TRAPPC12, TRIM2, TTC9C, U2AF2, UBQLN1, UHRF2,
UNC13B, USF3, USP19, USP34, VAV2, VCP, VCPIP1, VGLL4, VPS52, WIPF2, YRDC, ZBED6, ZBTB7B, ZC3H12A, ZFP36, ZNF217, ZNF609, ZNF776, ZNF791
